LINC00892
Homo sapiens, Enrichr library lncHUB lncRNA Co-Expression

Set type: genes whose expression correlates most with the named gene across public RNA-seq samples
Resource: https://amp.pharm.mssm.edu/lnchub/

Genes (100):
ABI3, ACAP1, APOL3, ARHGAP25, ARHGAP30, ARHGAP9, CALHM6, CCL21, CCL5, CCR5, CD2, CD27, CD28, CD37, CD4, CD40LG, CD48, CD5, CD53, CD6, CD74, CLEC10A, CRTAM, CXCR3, CXCR6,
CYTH4, CYTIP, DOK2, FCMR, FLT3LG, GIMAP1, GIMAP1-GIMAP5, GIMAP2, GIMAP4, GIMAP5, GIMAP7, GNGT2, GP1BA, GPR65, GPSM3, GZMK, GZMM, HCLS1, HCST, HLA-DMA, HLA-DOB, HLA-DPA1, HLA-DPB1, HLA-DQA1, HLA-DQB1,
HLA-DRA, HLA-DRB1, ICAM3, ICOS, IGFLR1, IGSF6, IL10RA, IL12RB1, IL16, IL18RAP, IL2RG, ITGAL, ITK, JAK3, KLRB1, KLRC4-KLRK1, KLRK1, LAPTM5, LIMD2, LST1, LTB, LY9, MAP4K1, NCF4, NCR3,
P2RY10, PDCD1, PSTPIP1, PTPN6, PYHIN1, RAC2, RASAL3, RNASE6, SAMD3, SELPLG, SIRPG, SLAMF6, SLAMF8, SNX20, SP140, TBC1D10C, TBX21, TIGIT, TIPE2, TNFRSF1B, WAS, WIPF1, XCL2, ZNF80, ZNF831
